CTD Gene-Disease Associations
Organism: Homo sapiens
Source: Harmonizome
Disease-gene interactions from manually curated literature

Peters anomaly: PITX2, CYP1B1, PAX6
  A form of anterior segment dysgenesis in which abnormal cleavage of the anterior chamber occurs. Peters anomaly is characterized by central, paracentral, or complete corneal opacity. (Human Phenotype Ontology, HP_0000659)
Rhabdomyosarcoma 1: SLC67A1
Paragangliomas 2: SDHAF2
Asphyxia: IFT80, TH
Acidemia, isovaleric: IVD
Varicose Veins: MGP, TIMP1, VV, DPT, TNC
  A vein disease that is characterized by swollen, twisted veins visible just under the surface of the skin. (Human Disease Ontology, DOID_799)
Elliptocytosis 1: EPB41
Townes-Brocks syndrome: SALL1
  An autosomal dominant disease that is characterized by imperforate anus, dysplastic ears often associated with sensorineural and/or conductive hearing impairment, and thumb malformations. (Human Disease Ontology, DOID_0050887)
Wasting Syndrome: SLC25A19, TFAP2A, NRF1
Barakat syndrome: GATA3
Pseudoxanthoma Elasticum: XYLT2, XYLT1, ABCC6
  An autosomal recessive disease characterized by the accumulation of deposits of calcium and other minerals in elastic fibers, which are a component of connective tissue, this can result in changes in the skin, eyes, cardiovascular system and gastrointestinal system. (Human Disease Ontology, DOID_2738)
Intrahepatic cholangiocarcinoma: BAP1, IDH2, IDH1, PBRM1, ARID1A
Epistaxis: LMNB1, BIRC5, THRA, CASP3
  Bleeding from the nose. (Experimental Factor Ontology, EFO_0003895)
Night Blindness: NRL
Hepatic Insufficiency: IL6
Otosclerosis: OTSC1
  Formation of spongy bone in the labyrinth capsule which can progress toward the STAPES (stapedial fixation) or anteriorly toward the COCHLEA leading to conductive, sensorineural, or mixed HEARING LOSS. Several genes are associated with familial otosclerosis with varied clinical signs. (Experimental Factor Ontology, EFO_0004213)
Bronchiolitis: RMDN2, IL6, SPP1, CCL2, KCNE2
  A lung disease that is an inflammation of the bronchioles, the smallest air passages of the lungs. It is caused by viruses and bacteria. The disease has_symptom cough, has_symptom wheezing, has_symptom shortness of breath, has_symptom fever, has_symptom nasal flaring in infants and has_symptom bluish skin due to lack of oxygen. (Human Disease Ontology, DOID_2942)
Androgen-Insensitivity Syndrome: AR
  A testicular disease and hermaphroditism that is characterized by the partial or complete inability of the cell to respond to androgens in individuals with a karyotype of 46,XY resulting in female physical traits but male genetic makeup. (Human Disease Ontology, DOID_4674)
Rickets: CYP27B1, VDR, PTH, PTH1R, CYP24A1, FGF23
  A bone remodeling disease that has_material_basis_in a vitamin D deficiency in children which results_in softening and deformity located_in bone. (Experimental Factor Ontology, EFO_0005583)
Jaundice, Neonatal: NR1I2
Meningitis, Cryptococcal: TEX261
LEOPARD syndrome, 2: RAF1
Mandibulofacial Dysostosis: TCOF1, POLR1C, POLR1D
  OMIM mapping confirmed by DO. [SN]. (Human Disease Ontology, DOID_2908)
Smith-Lemli-Opitz Syndrome: DHCR7
  OMIM mapping confirmed by DO. [LS]. (Human Disease Ontology, DOID_14692)
Otosclerosis 8: OTSC8
Osteosclerosis: LTBP3, TBCE
  A bone remodeling disease that results_in abnormal elevated bone density or mass. (Human Disease Ontology, DOID_4254)
RETINITIS PIGMENTOSA 57: PDE6G
Job Syndrome: DOCK8, IFNG, STAT3
  OMIM mapping confirmed by DO. [SN]. (Human Disease Ontology, DOID_3261)
Corneal Neovascularization: FGF2, VEGFA
Mineralocorticoid Excess Syndrome, Apparent: HSD11B2
